cornea deposits
Mus musculus, Mouse Genome Informatics, Mammalian Phenotype annotations of single-gene genotypes

accumulation of minerals, proteins, or other anomalous substances on the cornea

Identifier: MP:0005544
Synonyms: corneal deposits; tunica cornea deposits
Parent terms: is a abnormal cornea morphology

Genes whose perturbation gives this phenotype (13):
- Anpep (alanyl aminopeptidase, membrane): Anpep<em1(IMPC)Hmgu>/Anpep<em1(IMPC)Hmgu>
- Best2 (bestrophin 2): Best2<tm1b(EUCOMM)Hmgu>/Best2<+>
- Cog7 (component of oligomeric golgi complex 7): Cog7<tm1b(EUCOMM)Hmgu>/Cog7<+>
- Ctns (cystinosis, nephropathic): Ctns<tm1Antc>/Ctns<tm1Antc> PMID:12370309
- Lgr4 (leucine-rich repeat-containing G protein-coupled receptor 4): Lgr4<Gt(LST020)Byg>/Lgr4<Gt(LST020)Byg> PMID:18424556
- Lpcat2b (lysophosphatidylcholine acyltransferase 2B): Lpcat2b<tm1b(KOMP)Mbp>/Lpcat2b<tm1b(KOMP)Mbp>
- Neurod2 (neurogenic differentiation 2): Neurod2<em1(IMPC)Hmgu>/Neurod2<em1(IMPC)Hmgu>
- Npc1 (NPC intracellular cholesterol transporter 1): Npc1<m1N>/Npc1<m1N> PMID:22163015
- Slc4a11 (solute carrier family 4, sodium bicarbonate transporter-like, member 11): Slc4a11<tm1Boet>/Slc4a11<tm1Boet> PMID:20185830
- Slc5a5 (solute carrier family 5 (sodium iodide symporter), member 5): Slc5a5<tm1b(KOMP)Wtsi>/Slc5a5<tm1b(KOMP)Wtsi>
- Slc6a20b (solute carrier family 6 (neurotransmitter transporter), member 20B): Slc6a20b<em1(IMPC)J>/Slc6a20b<em1(IMPC)J>
- Ubiad1 (UbiA prenyltransferase domain containing 1): Ubiad1<em1Wwk>/Ubiad1<em1Wwk> PMID:29977031; Ubiad1<em1Wwk>/Ubiad1<+> PMID:29977031
- Zmat5 (zinc finger, matrin type 5): Zmat5<em1(IMPC)Hmgu>/Zmat5<+>
